Mandibulofacial Dysostosis
Rattus norvegicus, Rat Genome Database disease ontology annotations

A hereditary disorder occurring in two forms: the complete form (Franceschetti's syndrome) is characterized by antimongoloid slant of the palpebral fissures, coloboma of the lower lid, micrognathia and hypoplasia of the zygomatic arches, and microtia. It is transmitted as an autosomal trait. The incomplete form (Treacher Collins syndrome) is characterized by the same anomalies in less pronounced degree. It occurs sporadically, but an autosomal dominant mode of transmission is suspected. (Dorland, 27th ed)

Identifier: DOID:9008003
Synonyms: Franceschetti-Zwahlen-Klein syndrome; Mandibulofacial Dysostoses; TCOF; Treacher Collins-Franceschetti syndrome
Parent terms: is a Crouzon syndrome
Child terms with annotated genes: acromelic frontonasal dysostosis (1); acrofacial dysostosis Cincinnati type (1); mandibulofacial dysostosis with alopecia (1); mandibulofacial dysostosis, Guion-Almeida type (1); postaxial acrofacial dysostosis (1); Diamond-Blackfan anemia 15 with mandibulofacial dysostosis (1); Diamond-Blackfan anemia 14 with mandibulofacial dysostosis (1); Goldenhar syndrome (7); Treacher Collins syndrome (5); Nager acrofacial dysostosis (1); Patterson Stevenson Syndrome (2); Craniofacial Microsomia 2 (1)
Evidence codes: ISO sequence orthology

Genes annotated directly (6):
- Ryr1 (ryanodine receptor 1): ISO from ClinVar PMID:15731587
- Ep300 (EP300 lysine acetyltransferase): ISO from ClinVar PMID:25741868
- Tcof1 (treacle ribosome biogenesis factor 1): ISO from CTD PMID:16938878; ISO from ClinVar PMID:25741868
- Polr1d (RNA polymerase I and III subunit D): ISO from ClinVar; ISO from CTD PMID:21131976
- Polr1c (RNA polymerase I and III subunit C): ISO from CTD PMID:21131976
- Eftud2 (elongation factor Tu GTP binding domain containing 2): ISO PMID:23188108; ISO from ClinVar PMID:25741868

Further genes annotated to more specific terms (18):
Sf3b2, Zyg11b, Pax1, Zic3, Sf3b4, Ednra, Foxi3, Tgm1, Tsr2, Dhodh, Frk, Rps28, Zswim6, Lmbr1, Polr1a, Shh, Polr1b, Chaf1a
